CST complex
Rattus norvegicus, Gene Ontology annotations

A complex formed by the association of Cdc13 (CTC1 in mammals) with Stn1 in yeast (OBFC1 in mammals) and Ten1 protein (also TEN1 in mammals) with single-stranded telomeric DNA. The CST complex plays a role in telomere protection.

Identifier: GO:1990879
Parent terms: is a nuclear telomere cap complex
Aspect: cellular component
Evidence codes: IBA biological aspect of ancestor; IEA electronic annotation; ISO sequence orthology

Genes annotated directly (3):
- Ten1 (TEN1 subunit of CST complex): part of, IEA; ISO
- Ctc1 (CST telomere replication complex component 1): part of, IBA; ISO
- Stn1 (STN1 subunit of CST complex): part of, IEA; IBA; ISO
